microRNA set: AC074117.10
Species: Homo sapiens
Database: miEAA, NPInter mature

microRNAs (23):
- hsa-miR-106a-3p
- hsa-miR-129-5p
- hsa-miR-154-3p
- hsa-miR-155-3p
- hsa-miR-196b-3p
- hsa-miR-34c-5p
- hsa-miR-3529-5p
- hsa-miR-369-3p
- hsa-miR-374a-3p
- hsa-miR-374b-3p
- hsa-miR-379-3p
- hsa-miR-409-5p
- hsa-miR-424-5p
- hsa-miR-4458
- hsa-miR-449a
- hsa-miR-449b-3p
- hsa-miR-4500
- hsa-miR-454-3p
- hsa-miR-493-5p
- hsa-miR-495-3p
- hsa-miR-5688
- hsa-miR-6884-5p
- hsa-miR-877-3p
